Organism: Canis lupus familiaris
Source: Gene Ontology annotations
Aspect: biological process
Evidence codes: IBA biological aspect of ancestor; IEA electronic annotation

Genes annotated directly (5):
- DALRD3 (DALR anticodon binding domain containing 3): involved in, IEA
- DTD1 (D-aminoacyl-tRNA deacylase 1): involved in, IBA; IEA
- DTD2 (D-aminoacyl-tRNA deacylase 2): involved in, IBA; IEA
- LOC119865107 (D-aminoacyl-tRNA deacylase 2-like): involved in, IBA; IEA
- RARS2 (arginyl-tRNA synthetase 2, mitochondrial): involved in, IEA

Further genes annotated to more specific terms (178):
AARS2, TRUB1, PARS2, LOC119881735, OSGEP, SEPSECS, EARS2, IARS2, NSUN6, EXOSC9, KARS1, TRNT1, QTRT2, QRSL1, CTU1, ELP4, GATC, POP4, LARS1, DARS2, LOC100683646, DUS2, ELAC1, Canis lupus familiaris (dog) Nuclear RNase P (ENSCAFG00000051571.1, ENSCAFG00030008943.1, ENSCAFG00040008957.1, ENSCAFG00845021682.1), LOC486757,
MPST, TRMT10B, A0A8I3RV63, VARS2, TSLIG1, TSEN15, WDR4, POP1, ELP1, THG1L, LOC612605, LRRC47, EXOSC8, CDKAL1, QNG1, DUS3L, TRMT11, HSD17B10, ALKBH1, ELAC2, MARS2, QTGAL, CARS1, NARS1, TSEN2,
TRPT1, LOC479708, HARS2, EXOSC2, NAT10, QTRT1, TRMT112, ELP3, AARS1, QARS1, PRORP, TRMT44, LOC480510, DARS1, MARS1, RPP38, THUMPD1, MOCS3, A0A8I3RZY9, A0A8I3NFT6, RPUSD2, FARSA, DDX1, NSUN3, FARS2,
A0A8I3NA09, METTL1, TRMT13, Canis lupus familiaris (dog) Nuclear RNase P (ENSCAFG00000027967.2, ENSCAFG00845008932.1), PUSL1, YARS1, OSGEPL1, RPP30, PUS3, CLP1, WARS1, IARS1, TRIT1, LOC119868259, EPRS1, Canis lupus familiaris (dog) Nuclear RNase P (ENSCAFG00000027680.3, ENSCAFG00030012940.1, ENSCAFG00040020451.1, ENSCAFG00845026457.1), TRMT1L, LARS2, PYROXD1, VARS1, GTPBP3, A0A8I3Q0Z9, MTFMT, TARS3, TARBP1,
Canis lupus familiaris (dog) Nuclear RNase P (ENSCAFG00000028119.2, ENSCAFG00030001406.1, ENSCAFG00040000415.1, ENSCAFG00845018452.1), RPP25, TPRKB, CARS2, A0A8I3Q698, TRMT5, SLC35F2, PUS10, YARS2, THUMPD2, TRMT10A, DTWD2, TARS1, TRMT10C, CDK5RAP1, BCDIN3D, SSB, LAGE3, ELP5, TRDMT1, TSEN34, DTWD1, POLR3A, ADAT2, CTU2,
RPUSD4, RPP40, PUS1, POP7, A0A8I3PSZ3, A0A8I3NHI9, TRMT1, PTCD1, POLR2E, TRMT61A, TRMT9B, YRDC, SARS2, POLR2L, EXOSC7, THADA, ALKBH8, THUMPD3, RTRAF, SARS1, EXOSC3, POLR3D, ADAT1, RPPH1, POP5,
FTSJ1, DUS1L, TRMU, TRUB2, RARS1, POLR3E, URM1, TRMT6, WDR6, TYW5, GATB, ELP6, Canis lupus familiaris (dog) Nuclear RNase P (ENSCAFG00000047221.2, ENSCAFG00030006601.1, ENSCAFG00040020513.1, ENSCAFG00845009468.1), A0A8I3MW03, ZCCHC7, RTCB, TSEN54, DUS4L, HARS1, ELP2, NARS2, NSUN2, WARS2, GARS1, MTO1,
TARS2, EXOSC10, TP53RK

GO term: tRNA metabolic process
The chemical reactions and pathways involving tRNA, transfer RNA, a class of relatively small RNA molecules responsible for mediating the insertion of amino acids into the sequence of nascent polypeptide chains during protein synthesis. Transfer RNA is characterized by the presence of many unusual minor bases, the function of which has not been completely established.
Identifier: GO:0006399
Synonyms: tRNA metabolism
Parent terms: is a RNA metabolic process
Child terms with annotated genes: tRNA processing (120); tRNA transcription (5); tRNA decay (9); tRNA aminoacylation (48); aminoacyl-tRNA metabolism involved in translational fidelity (14)
